NAD+ catabolic process
Drosophila melanogaster, Gene Ontology annotations

The chemical reactions and pathways resulting in the breakdown of nicotinamide adenine dinucleotide (NAD+), a coenzyme that interconverts with its reduced form, NADH, in many redox and catabolic reactions.

Identifier: GO:0019677
Synonyms: NAD (oxidized) catabolic process; NAD (oxidized) catabolism; NAD (reduced) catabolic process; NAD (reduced) catabolism; NAD breakdown; NAD catabolic process
Parent terms: is a purine nucleotide catabolic process; is a pyridine nucleotide catabolic process; is a NAD+ metabolic process
Aspect: biological process
Evidence codes: IBA biological aspect of ancestor; IDA direct assay; IEA electronic annotation

Genes annotated directly (1):
- Sarm (Sterile alpha and Armadillo motif): involved in, IDA PMID:28334607; IDA PMID:31439792; IDA PMID:35737728; IDA PMID:36476387; 2 more
